microRNA set: DENND4A
Species: Homo sapiens
Database: miEAA, miRTarBase mature

microRNAs (2):
- hsa-miR-25-3p
- hsa-miR-92b-3p
